Transcription factor: Auts2 (autism susceptibility candidate 2)
Species: Mus musculus
Database: TFLink, small- and large-scale evidence

Targets (2140):
1810062G17Rik, 2310022A10Rik, 2310033P09Rik, 2310057M21Rik, 2310061I04Rik, 3110001I22Rik, 4933406P04Rik, 6430548M08Rik, 6430550D23Rik, Aacs, Aasdh, Aasdhppt, Aatf, Abcb6, Abcc10, Abce1, Abcf3, Abhd10, Abhd11, Abhd13, Abhd18, Abhd4, Abhd5, Abhd6, Abhd8,
Abitram, Acaa1a, Acaa2, Acad10, Acad12, Acad9, Acat2, Acd, Acp1, Acsl3, Actb, Actn4, Actr1a, Actr3, Actr8, Adam15, Adat1, Adck1, Adck5, Adgrb2, Adi1, Adipor2, Ado, Afg3l1, Ahcyl1,
Ahsa2, Aifm1, Ak6, Akap1, Akap13, Akap8, Akr7a5, Akt1s1, Alas1, Alcam, Aldh16a1, Aldh1b1, Aldh7a1, Aldoa, Alg1, Alg3, Alg5, Alg8, Alkbh5, Alms1, Alyref, Ambra1, Amotl2, Amph, Anapc10,
Anapc11, Anapc15, Anapc16, Anapc2, Angel2, Ankle1, Ankrd13c, Ankrd24, Ankrd26, Ankrd37, Anln, Anp32a, Anxa5, Ap1m1, Ap1s1, Ap3b1, Ap4b1, Apc, Apc2, Aqp11, Arf1, Arf4, Arfgap3, Arhgap22, Arhgap26,
Arhgap35, Arhgap39, Arhgdia, Arhgef18, Arid4b, Arih1, Arl16, Arl3, Armc2, Armc6, Armc9, Arpc1a, Arpc2, Arpc5, Arrb1, Arrb2, Arrdc3, Arsk, Asb15, Asb8, Ascc1, Asf1b, Asic1, Asnsd1, Asxl2,
Asxl3, Atad1, Atad3a, Ate1, Atf2, Atf5, Atf6, Atg10, Atg3, Atg4d, Atg5, Atl3, Atm, Atosa, Atp1a1, Atp5f1c, Atp5f1d, Atp5mc1, Atp5mc2, Atp6v0a1, Atp6v0a2, Atp6v0c, Atp6v0d1, Atp6v0e, Atp6v0e2,
Atp6v1b2, Atp6v1c1, Atp6v1d, Atp6v1e1, Atp6v1f, Atp6v1g1, Atpaf2, Atpsckmt, Atxn7l2, Atxn7l3b, Aurka, B3galnt2, B3galt6, B9d1, Bag1, Bag4, Bag6, Bahcc1, Banp, Bap1, BC049762, BC051142, Bcas2, Bccip, Bckdha,
Bckdhb, Bcl7a, Bcl7b, Bcl9, Bclaf1, Bfar, Birc2, Birc5, Birc6, Blm, Bloc1s2, Bloc1s4, Bms1, Bnip2, Bop1, Borcs8, Bpnt1, Braf, Brap, Brd2, Brd3, Brk1, Brme1, Bscl2, Bsdc1,
Bsg, Bsn, Btbd8, Btbd9, Btf3, Btrc, Bysl, C2cd3, C2cd5, Ca7, Cabin1, Cacng3, Cactin, Cacybp, Cadm4, Calcoco1, Caml, Camsap2, Cant1, Capns1, Capza2, Carf, Carm1, Casp2, Castor2,
Cbarp, Cbx5, Cbx7, Cby1, Cc2d1a, Cc2d1b, Ccar1, Ccdc106, Ccdc107, Ccdc12, Ccdc127, Ccdc137, Ccdc159, Ccdc167, Ccdc171, Ccdc191, Ccdc30, Ccdc40, Ccdc43, Ccdc59, Ccdc61, Ccdc62, Ccdc87, Ccdc91, Ccdc92,
Ccdc93, Ccdc97, Cchcr1, Ccna2, Ccne2, Ccni, Ccnt2, Ccs, Ccser2, Cct3, Cct4, Cct5, Cct8, Cd320, Cdadc1, Cdc34, Cdc42bpb, Cdc7, Cdca5, Cdh7, Cdk10, Cdk11b, Cdk13, Cdk16, Cdk2ap2,
Cdk9, Cdpf1, Cds2, Cdt1, Cdv3, Cdyl2, Cebpzos, Cenpf, Cenpo, Cenpq, Cep104, Cep120, Cep170, Cep192, Cep250, Cep295, Cep57l1, Cep78, Cep85, Cetn3, Cfap300, Cfap410, Cfap44, Cfap52, Cfap97,
Cfdp1, Chchd4, Cherp, Chmp2a, Chmp3, Chmp5, Chmp7, Chordc1, Chst12, Chtop, Ciao1, Ciao3, Cilk1, Cimap3, Cipc, Cirbp, Cirsr, Cisd1, Cisd2, Cks2, Clcc1, Clcn2, Clcn3, Clcn5, Clip3,
Clk1, Clk4, Cln8, Clock, Clp1, Clpx, Clstn3, Cmc1, Cmtr2, Cnbp, Cnnm2, Cnot4, Cnot8, Cnot9, Cnppd1, Cntln, Cntrob, Coa5, Cog2, Cog4, Cog6, Commd5, Commd6, Comt, Cop1,
Copb2, Copg1, Cops6, Coq8a, Coro2b, Cox18, Cox19, Cox6a1, Cox6c, Cox7a2, Cplane1, Cpsf1, Cpsf4, Cramp1, Crkl, Crocc, Crtc1, Csde1, Cse1l, Csk, Csnk1a1, Csnk1d, Csnk1g2, Ctbp1, Ctdnep1,
Ctdspl2, Ctnna2, Ctnna3, Ctnnb1, Ctps1, Ctu2, Cux2, Cwf19l1, Cyb561d2, Cycs, Cyp51, Cyrib, Cyth1, D2hgdh, D630036H23Rik, D8Ertd738e, Daam1, Dad1, Daglb, Dap, Dapk3, Dazap1, Dbi, Dbnl, Dcaf1,
Dcaf12, Dcaf13, Dcaf17, Dcaf8, Dclre1b, Dcp1a, Dcp1b, Dcph1, Dcps, Dctn1, Dctn4, Dctn5, Dctn6, Ddx10, Ddx11, Ddx25, Ddx27, Ddx39a, Ddx39b, Ddx56, Ddx59, Dedd2, Dennd6a, Dffb, Dgat1,
Dguok, Dhcr7, Dhodh, Dhrs13, Dhx33, Dhx34, Dhx37, Diablo, Disp2, Dixdc1, Dld, Dlgap4, Dmac2l, Dna2, Dnaaf1, Dnaaf10, Dnai1, Dnai7, Dnaja1, Dnaja3, Dnajb6, Dnajb9, Dnajc11, Dnajc25, Dnajc5,
Dnajc8, Dnase1l1, Dnm1, Dnm3, Dnmt1, Dock3, Dock9, Dohh, Dolk, Dot1l, Dpf2, Dph1, Dph3, Dpy30, Dpysl2, Drc10, Drg1, Dsn1, Dtd2, Dtl, Dtwd1, Dtx2, Dusp11, Dync1li1, Dync2h1,
Dynlrb2, Dynlt2b, Dyrk1b, Dyrk3, E2f3, E2f6, E4f1, Eapp, Ece2, Eed, Eef1a2, Eef1akmt1, Eef1akmt2, Eef1akmt4, Eef1d, Eef1e1, Eef1g, Eef2, Efcab11, Egf, Ehmt1, Eid1, Eid2, Eid2b, Eif1,
Eif2b1, Eif2b3, Eif2b4, Eif3a, Eif3d, Eif3h, Eif3k, Eif4e, Eif4g2, Eif4g3, Eif4h, Eif5a, Elac2, Elapor1, Ell, Elof1, Elovl5, Elp1, Elp2, Elp5, Elp6, Emc10, Eml4, Emsy, Enah,
Endog, Entpd1, Entpd6, Entr1, Epm2aip1, Eprs1, Eps15l1, Ercc2, Ercc6, Erg28, Ergic3, Eri1, Esco1, Esco2, Esf1, Espl1, Esrra, Esyt2, Etfb, Etfdh, Etfrf1, Ethe1, Evc, Exoc2, Exoc8,
Exog, Exosc1, Exosc2, Exosc4, Exosc5, Exosc7, Exosc8, Ext2, Ezh1, Ezh2, F10, Faap20, Fadd, Faf2, Faim, Fam110b, Fam151b, Fam174a, Fam216a, Fam217b, Fam219a, Fam219b, Fam220a, Fam222b, Fam227a,
Fam227b, Fam234b, Fam81a, Fam91a1, Fam98a, Fan1, Fancl, Farsb, Fastkd3, Fau, Fbl, Fbxl5, Fbxo28, Fbxo30, Fbxo42, Fbxo5, Fbxo9, Fbxw11, Fchsd2, Fem1c, Ferry3, Fgfr1op2, Fhip1b, Fhod1, Fignl1,
Fip1l1, Fis1, Fitm2, Fkbp1a, Fkbp2, Fkbp3, Fkbpl, Flywch1, Fnbp4, Focad, Fosb, Foxa3, Fpgs, Frs3, Fsd1, Fsd1l, Ftl1, Fuca2, Fut8, Fxr2, Fyttd1, Fzd3, Fzr1, G2e3, Gaa,
Gabbr1, Gabrb1, Gabrb2, Gak, Gale, Galnt11, Galnt2, Gapvd1, Garem1, Garin5a, Gars1, Gas2, Gatc, Gatd1, Gatd3a, Gbe1, Gcfc2, Gck, Gdpd1, Get1, Gfod2, Gfpt1, Gfra4, Ggps1, Gid4,
Ginm1, Gins3, Git2, Gle1, Glmn, Glrx3, Gls, Gm10190, Gm10644, Gm10941, Gm20422, Gm20458, Gm20503, Gm20517, Gm20715, Gm21974, Gm21992, Gm28043, Gm42878, Gm43552, Gm43720, Gm527, Gm5447, Gm5617, Gm9776,
Gmcl1, Gmeb2, Gmnn, Gmppb, Gnaz, Gnb1, Gnb1l, Gne, Gng3, Gnpat, Gnpda2, Golga1, Gopc, Gorasp1, Gpaa1, Gpatch11, Gpbp1l1, Gpc2, Gphn, Gpn3, Gpr176, Gpr180, Gpr19, Gpr37, Gpr85,
Gpx4, Gramd1b, Grb2, Gria2, Grin1, Grpel2, Gsdme, Gstm5, Gtf2f1, Gtf2f2, Gtf2h3, Gtf3a, Gtf3c1, Gtpbp6, Gzf1, H13, H4c1, Hacd3, Haghl, Haus2, Haus6, Haus8, Hdac11, Hdac4, Hdhd5,
Hdlbp, Heatr3, Heatr5a, Heatr5b, Heca, Hemk2, Herc2, Herc4, Hexd, Hexim1, Hgs, Hibadh, Hilpda, Hinfp, Hint1, Hint3, Hipk1, Hjurp, Hlcs, Hmgb1, Hmgn1, Hmgxb3, Hmgxb4, Hmmr, Hmox2,
Hnrnpa1, Hnrnph1, Hnrnph3, Hnrnpm, Hnrnpr, Homer1, Hook3, Hp1bp3, Hsdl1, Hsdl2, Hsf1, Hsf2, Hsf4, Hsp90aa1, Hspa13, Hspa4, Hspa8, Hspa9, Hspbap1, Hyls1, Iba57, Ier5, Ifnar1, Ift122, Ift140,
Ift172, Ift80, Il4i1, Ilf2, Ilkap, Ilrun, Immt, Ing1, Ing2, Ing5, Ino80, Inpp5f, Insig1, Insig2, Ints10, Ints2, Ints3, Ints7, Ip6k1, Ipmk, Ipo9, Ipp, Iqcc, Iqcg, Irf2bp2,
Irgq, Irs2, Isca1, Isg20l2, Ist1, Isy1, Izumo4, Jakmip1, Jam3, Jdp2, Jmjd1c, Jmjd4, Jmjd8, Josd1, Josd2, Jpt1, Jtb, Kansl1, Kars1, Kat14, Kat2a, Katna1, Katnip, Kbtbd11, Kbtbd12,
Kbtbd2, Kbtbd3, Kcnj12, Kctd13, Kdm1a, Kdm3a, Kdm4c, Kdm5c, Kdm8, Kdsr, Kiaa0100, Kidins220, Kif3a, Kif5b, Kifap3, Kifc1, Kifc5b, Kin, Klf9, Klhdc10, Klhl10, Klhl11, Klhl22, Klhl35, Kmt2e,
Kpna1, Krabd3, Krcc1, Kremen1, Krtcap2, Ksr2, L2hgdh, L3mbtl1, Lamtor1, Large2, Larp7, Las1l, Lca5l, Lcmt2, Ldha, Lekr1, Leng8, Lgmn, Lias, Lig4, Lin52, Lingo3, Llph, Lmf1, Lonrf2,
Lpar1, Lpcat1, Lrba, Lrch3, Lrp12, Lrpprc, Lrrc24, Lrrc57, Lrrc8b, Lrrcc1, Lrsam1, Lsm1, Lsm11, Lsm2, Lsm5, Lsm7, Lss, Ltn1, Lyar, Lyrm9, Lyst, Macrod2, Mafg, Mageb3, Maged1,
Maged2, Magi1, Mak16, Maml3, Mamstr, Man1b1, Manf, Map1lc3a, Map1lc3b, Map2k2, Map2k7, Map3k11, Map3k14, Map3k2, Map4k1, Map9, Mapda, Mapk1ip1, Mapk6, Mapkap1, Mapkapk5, Mapkbp1, Mars2, Matcap1, Mbd3,
Mbd4, Mbtd1, Mcat, Mccc1, Mccc2, Mcm3ap, Mcm4, Mcoln1, Mcph1, Med11, Med17, Med18, Med20, Med22, Med26, Med28, Med4, Mef2c, Meiosin, Mepce, Mettl13, Mettl14, Mettl16, Mettl21a, Mettl22,
Mettl25, Mettl25b, Mettl8, Mfsd11, Mga, Mgll, Mib1, Mib2, Midn, Mief2, Mien1, Mims1, Mink1, Mipep, Mis18a, Mkks, Mknk1, Mknk2, Mkrn1, Mks1, Mlh1, Mlh3, Mllt3, Mlst8, Mlx,
Mmaa, Mmab, Mmadhc, Mmgt1, Mmp16, Mms19, Mob3a, Mocs2, Mok, Morc2a, Morc3, Morf4l2, Morn1, Morn5, Mpdu1, Mphosph6, Mphosph9, Mrgbp, Mri1, Mrm1, Mrpl12, Mrpl14, Mrpl17, Mrpl32, Mrpl41,
Mrpl44, Mrpl45, Mrpl48, Mrpl49, Mrpl57, Mrpl9, Mrps15, Mrps18b, Mrps23, Mrps24, Mrps26, Mrrf, Mrs2, Mrtfb, Msh3, Msl2, Mtch2, Mtfmt, Mtfr2, Mtg1, Mtg2, Mthfd1, Mthfsd, Mtln, Mtmr2,
Mtmr6, Mtnap1, Mtnr1a, Mtrr, Mvb12a, Mvd, Mvk, Mxd3, Mxd4, Mybbp1a, Mycbp, Myd88, Mydgf, Myl6, Mynn, Myo9a, Myo9b, Mypop, N4bp1, Naa12, Naa16, Naa25, Naa40, Nabp1, Nadk,
Nadsyn1, Nae1, Naglu, Nampt, Nanp, Nap1l4, Napb, Napepld, Napg, Narf, Nars2, Nat10, Nat8l, Nat9, Naxe, Nbea, Nbeal1, Ncan, Ncapg2, Ncaph, Ncbp1, Nck1, Nckipsd, Ncoa4, Ncoa5,
Ndel1, Ndrg3, Ndrg4, Ndufa13, Ndufa5, Ndufa6, Ndufa8, Ndufab1, Ndufaf3, Ndufaf4, Ndufaf5, Ndufb10, Ndufb2, Ndufb6, Ndufs2, Ndufs5, Ndufs6, Ndufv1, Nedd4, Nedd9, Nefl, Negr1, Nek4, Nelfcd, Nf1,
Nfu1, Nfya, Nicol1, Ninl, Nisch, Nit1, Nit2, Nkiras1, Noa1, Nob1, Nolc1, Nomo1, Nono, Nop56, Nova2, Npat, Npm1, Nprl2, Nr1d1, Nr4a3, Nrdc, Nrf1, Nsd2, Nsfl1c, Nsmce4a,
Nsrp1, Nsun2, Nt5c3b, Ntn3, Nucleolin, Nudcd2, Nudt19, Nudt2, Nudt3, Nudt9, Nufip2, Nup107, Nup133, Nup188, Nup214, Nup50, Nup54, Nup58, Nxt1, Oard1, Odad1, Odc1, Oga, Ogdh, Ogfod3,
Opa1, Opa3, Oser1, Ost4, Ostc, Otud4, Otud5, Otulin, Otulinl, Oxa1l, Oxct1, Oxld1, Oxnad1, P4ha1, P4hb, Pabir1, Pacc1, Pacrg, Pacrgl, Pafah1b1, Pag1, Pagr1a, Pagr1b, Paip1, Paip2b,
Palb2, Pam16, Pan3, Pank2, Papola, Papss1, Pard6a, Pard6b, Park7, Parn, Parp3, Parp6, Pask, Pate2, Patl1, Patz1, Paxbp1, Paxip1, Pbld1, Pbld2, Pbx4, Pcbp3, Pccb, Pcgf1, Pcgf3,
Pcgf6, Pcif1, Pcmtd1, Pcmtd2, Pcnp, Pcnx3, Pcnx4, Pcyox1, Pcyox1l, Pcyt2, Pdcd5, Pdcd6ip, Pdcl3, Pde4a, Pdrg1, Pds5b, Pdxdc1, Pdzrn3, Pelo, Per1, Pet100, Pet117, Pex1, Pex10, Pex13,
Pex14, Pex16, Pfdn1, Pfdn2, Pfn4, Pgam1, Pgap1, Pgap2, Pgbd5, Pgd, Pgls, Pgp, Pgrmc2, Phactr3, Phf1, Phf12, Phf23, Phf7, Phyhipl, Pi4k2a, Pi4ka, Pias4, Pibf1, Pigl, Pigp,
Pih1d1, Pik3ca, Pik3r2, Pim3, Pink1, Pinlyp, Pip4p1, Pip5k1a, Pithd1, Pitpnb, Pkd2l2, Pkmyt1, Pla2g12a, Pla2g15, Plaa, Plcl1, Plcxd2, Pld3, Plekha8, Plekhj1, Plk2, Plk4, Plk5, Plod3, Plpp5,
Pls1, Pmm2, Pmpca, Pms2, Pnn, Pno1, Pnpla7, Pnrc1, Pofut2, Pofut4, Pola1, Pola2, Poldip3, Pole4, Polh, Poli, Polr1a, Polr1h, Polr1has, Polr2a, Polr2b, Polr2e, Polr2f, Polr2h, Polr2i,
Polr2j, Polrmt, Pom121, Pomt1, Pop4, Pop7, Pot1a, Pou2f1, Pou3f3, Ppa1, Ppan, Ppfia1, Ppib, Ppif, Ppig, Ppil4, Ppm1d, Ppm1f, Ppme1, Ppp1cb, Ppp1r10, Ppp1r11, Ppp1r15b, Ppp1r37, Ppp1r3e,
Ppp1r7, Ppp1r8, Ppp2ca, Ppp2r2d, Ppp2r3d, Ppp3cc, Ppp4r2, Ppp6r1, Pradc1, Prdm4, Prdx5, Preb, Prelid3b, Prim1, Prkar1b, Prkca, Prkdc, Prkn, Prmt2, Prmt3, Prpf3, Prpf39, Prpf6, Prrc2a, Prrt3,
Prrt4, Prxl2a, Prxl2b, Psap, Psma1, Psma2, Psma4, Psma5, Psmd13, Psmd2, Psmd3, Pspc1, Pstk, Ptcd1, Ptcd3, Ptgr2, Ptk2, Ptpn23, Ptpn4, Ptprd, Ptpru, Pts, Pum1, Pum2, Pura,
Purg, Pus10, Pus3, Qki, Qpctl, Qtgal, Qtrt1, Qtrt2, Rab10, Rab12, Rab13, Rab14, Rab18, Rab1b, Rab23, Rab35, Rab3a, Rab3gap2, Rab5if, Rab6a, Rab8a, Rabep1, Rabgap1, Rabggtb, Rabif,
Rabl6, Rack1, Rad17, Rad21, Rad23a, Rad23b, Rad51ap1, Rad54b, Rae1, Raf1, Ralbp1, Ralgapa1, Ralgapb, Ranbp1, Ranbp2, Ranbp3, Rap2a, Rapgef6, Rarg, Rasal2, Rassf1, Rbak, Rbbp4, Rbfox2, Rbm12b2,
Rbm18, Rbm33, Rbm48, Rbm4b, Rbm7, Rbmx2, Rbsn, Rbx1, Rcbtb2, Rcc1, Rccd1, Rdm1, Reep4, Rer1, Retreg2, Retreg3, Rev3l, Rexo2, Rexo4, Rfc2, Rfesd, Rfx7, Rfxank, Rfxap, Rgl1,
Rhbdd1, Rhbdl1, Rhoa, Rhob, Rhpn1, Ring1, Rmdn1, Rmnd1, Rmnd5b, Rnd2, Rnf111, Rnf113a2, Rnf126, Rnf130, Rnf14, Rnf145, Rnf149, Rnf166, Rnf167, Rnf170, Rnf227, Rnf38, Rnf44, Rnf7, Rnf8,
Rnft2, Rngtt, Rnmt, Rock1, Ropn1l, Rpa1, Rpap2, Rpia, Rpl10, Rpl10a, Rpl11, Rpl12, Rpl13, Rpl13a, Rpl14, Rpl15, Rpl17, Rpl18, Rpl19, Rpl22, Rpl23, Rpl24, Rpl26, Rpl27, Rpl29,
Rpl3, Rpl31, Rpl32, Rpl35, Rpl35a, Rpl36, Rpl36a, Rpl39, Rpl41, Rpl5, Rpl6, Rpl7, Rpl7a, Rpl7l1, Rpl8, Rpl9, Rpp38, Rprd1b, Rprd2, Rps10, Rps11, Rps12, Rps14, Rps15, Rps15a,
Rps16, Rps17, Rps18, Rps2, Rps23, Rps25, Rps27, Rps5, Rps6, Rps6ka5, Rps6kb1, Rps8, Rps9, Rpsa, Rpusd3, Rrm1, Rrp1, Rrp1b, Rrp9, Rsbn1, Rsl24d1, Rsph9, Rsrc1, Rsrp1, Rtca,
Rtel1, Rtn3, Rubcn, Rufy3, Runx1t1, Rusc1, Rwdd1, Rxrb, Ryk, S100pbp, Sae1, Safb, Safb2, Samhd1, Sar1a, Saraf, Sarm1, Sars1, Sart1, Saysd1, Sbds, Scamp2, Scap, Scn3b, Scp2,
Scrn3, Sdcbp, Sdccag8, Sdf4, Sdha, Sdhaf3, Sdhaf4, Sdhd, Sdr39u1, Sec14l1, Sec23ip, Sec24c, Sec61a1, Selenoi, Selenot, Senp3, Senp8, Sepsecs, Septin2, Septin3, Serbp1, Serf1, Sergef, Serinc1, Sesn1,
Setd1a, Setd6, Sf1, Sf3a2, Sf3b3, Sfr1, Sfxn2, Sgo1, Sgsm3, Sgta, Sh2b1, Sh3gl1, Sh3yl1, Shprh, Sike1, Sinhcaf, Siral2, Sirt3, Sirt7, Six5, Ska3, Skic3, Skic8, Slc16a1, Slc16a13,
Slc19a1, Slc1a1, Slc25a11, Slc25a3, Slc25a32, Slc25a4, Slc25a51, Slc2a1, Slc30a9, Slc33a1, Slc35a5, Slc35b3, Slc35d1, Slc35e3, Slc36a4, Slc38a12, Slc39a14, Slc39a6, Slc39a7, Slc41a2, Slc49a4, Slc4a1ap, Slc60a2b, Slc66a1, Slc67a2,
Slc6a16, Slc6a17, Slc6a6, Slc7a1, Slc7a4, Slc9d1, Sltm, Slx4, Slx4ip, Slx9, Smap2, Smarca4, Smarca5, Smarcb1, Smarcc1, Smc4, Smdt1, Smg6, Smg9, Smim11, Smim14, Smim7, Smyd3, Smyd4, Snap23,
Snap29, Snap47, Snapc3, Snhg11, Snrk, Snrnp25, Snrnp70, Snrpa1, Snrpb, Snrpb2, Snrpc, Snrpd2, Snrpn, Snurf, Snw1, Snx14, Snx17, Snx18, Snx4, Socs4, Spag16, Spart, Spast, Spdl1, Spdye4b,
Specc1l, Spg11, Spg7, Sphk2, Spout1, Sppl2b, Sppl3, Spring1, Sprtn, Spry4, Spryd7, Srd5a1, Srpk1, Srr, Srrm1, Srrm2, Srrm4, Srsf1, Srsf10, Srsf2, Srsf3, Srsf7, Srsf9, Ssc4d, Ssh2,
Ssmem1, Ssna1, Ssr2, Ssu72, St8sia1, Stag1, Stag3, Stard7, Stim2, Stk25, Stk38, Stn1, Stradb, Strap, Strn3, Stx12, Stx1a, Stx7, Stx8, Stxbp5, Sucla2, Suco, Sufu, Sugp2, Sugt1,
Sult4a1, Sumf2, Surf6, Susd4, Susd6, Svip, Sympk, Syn1, Syngap1, Sypl1, Sys1, Syt11, Syt7, Szrd1, Tab2, Tacc3, Taf12, Taf13, Taf1a, Taf3, Taf5l, Taf9, Taok2, Taok3, Tarbp1,
Tars1, Tasor2, Tax1bp1, Taz, Tbc1d14, Tbc1d15, Tbc1d17, Tbc1d22a, Tbc1d24, Tbc1d25, Tbc1d32, Tbc1d5, Tbc1d7, Tbca, Tbk1, Tbkbp1, Tbrg4, Tcea1, Tcf19, Tcf25, Tcta, Tctn3, Tdp1, Tdrd5, Tdrd7,
Tedc1, Telo2, Tenm2, Tent2, Tent4a, Terf2ip, Tex14, Tfdp2, Tfg, Tfip11, Thap12, Thap7, Them4, Thoc2l, Thoc6, Thop1, Thra, Thumpd3, Tia1, Tigd5, Timm17a, Timm21, Timm22, Timm8b, Tinf2,
Tle1, Tm9sf2, Tmbim4, Tmbim6, Tmcc1, Tmed3, Tmed4, Tmed9, Tmem106b, Tmem106c, Tmem109, Tmem115, Tmem120b, Tmem126a, Tmem127, Tmem129, Tmem167b, Tmem170b, Tmem175, Tmem179, Tmem19, Tmem201, Tmem205, Tmem209, Tmem219,
Tmem38a, Tmem43, Tmem50a, Tmem63b, Tmem65, Tmem70, Tmem97, Tmf1, Tmx1, Tmx3, Tnfrsf9, Tnks2, Tnrc6c, Tollip, Tomm20, Tomm6, Tomm7, Top1, Top2b, Top6bl, Tpcn1, Tpk1, Tpm1, Tpp2, Tpt1,
Tra2a, Traip, Trak2, Tram1, Trap1, Trappc1, Trappc13, Trappc2b, Trappc3, Trappc4, Trappc9, Triap1, Trim13, Trim23, Trim32, Trim39, Trim46, Trmt112, Trmt2a, Trpm2, Trpm8, Tsacc, Tsen15, Tsen2, Tsga10,
Tspan9, Tsr2, Tstd2, Ttc1, Ttc21a, Ttc28, Ttc3, Ttc38, Ttc39d, Ttc9c, Tti1, Ttll1, Ttll12, Ttll5, Tubd1, Tubg1, Tubg2, Tvp23a, Txlna, Txndc11, Txnl4a, Txnrd2, Tyw1, Tzmp1, U2af1,
U2af2, U2surp, Uba2, Uba52, Uba6, Ubac2, Ubald1, Ubap2, Ubb, Ubc, Ube2c, Ube2k, Ube2m, Ube2s, Ube2t, Ube3a, Ube3c, Ube4a, Ubn2, Ubqln1, Ubr4, Ubtd1, Ubxn4, Ubxn7, Ufsp1,
Ufsp2, Uggt2, Ulk2, Unc45a, Unc50, Unk, Upf1, Upf2, Uqcc1, Uqcc4, Uqcc5, Uqcrc1, Uqcrfs1, Urb2, Uros, Usf1, Uso1, Usp10, Usp2, Usp37, Usp38, Usp48, Usp8, Uspl1, Utp14b,
Utp18, Utp25, Uvssa, Uxs1, Vamp3, Vamp4, Vapa, Vapb, Vars2, Vash1, Vcf1, Vcpip1, Vcpkmt, Vdac1, Vegfa, Vkorc1, Vkorc1l1, Vps11, Vps13a, Vps13d, Vps26b, Vps28, Vps33a, Vps37b, Vps37c,
Vps52, Vps72, Vsnl1, Wac, Wapl, Wars2, Wasl, Wbp2, Wdfy1, Wdfy2, Wdhd1, Wdr12, Wdr18, Wdr19, Wdr35, Wdr37, Wdr4, Wdr43, Wdsub1, Wdtc1, Wipf2, Wipi2, Wiz, Wrn, Wrnip1,
Wwox, Wwp1, Xab2, Xpa, Xpo4, Xpo5, Xpot, Xrcc1, Xrcc2, Yars1, Yars2, Yeats4, Yipf2, Yipf6, Yjefn3, Yju2b, Ythdc1, Ythdf1, Ythdf3, Ywhae, Ywhag, Ywhah, Ywhaq, Zbed4, Zbtb14,
Zbtb17, Zbtb21, Zbtb26, Zbtb38, Zbtb41, Zbtb43, Zbtb44, Zbtb49, Zbtb6, Zbtb8os, Zc3h12b, Zc3h13, Zc3h14, Zc3h15, Zc3h18, Zc3h8, Zcchc7, Zcwpw1, Zdhhc12, Zdhhc16, Zdhhc3, Zdhhc8, Zfand2a, Zfand3, Zfas1,
Zfat, Zfp12, Zfp141, Zfp182, Zfp2, Zfp213, Zfp248, Zfp251, Zfp267, Zfp286, Zfp287, Zfp292, Zfp30, Zfp316, Zfp318, Zfp329, Zfp346, Zfp446, Zfp513, Zfp526, Zfp575, Zfp629, Zfp638, Zfp639, Zfp646,
Zfp652, Zfp653, Zfp658, Zfp661, Zfp664, Zfp668, Zfp672, Zfp68, Zfp696, Zfp719, Zfp777, Zfp784, Zfp786, Zfp787, Zfp790, Zfp800, Zfp82, Zfp866, Zfp91, Zfp94, Zfpl1, Zfyve16, Zfyve27, Zgrf1, Zhx3,
Zkscan16, Zkscan2, Zmiz2, Zmym1, Zmym4, Zmynd19, Znfx1, Zng1, Znhit1, Znhit3, Zpbp2, Zscan12, Zscan22, Zswim6, Zxdc
